Organism: Homo sapiens
Source: miEAA, miRPathDB GO Biological process mature

microRNAs (2):
- hsa-miR-106a-5p
- hsa-miR-130a-3p

microRNA set: positive regulation of interleukin-6 secretion
